heparan sulfate N-acetylglucosaminyltransferase activity (GO:0042328)
Homo sapiens, miEAA, GO Annotations indirect mature

microRNAs (59):
- hsa-miR-2278
- hsa-miR-134-3p
- hsa-miR-218-5p
- hsa-miR-7843-5p
- hsa-miR-6838-5p
- hsa-miR-6739-5p
- hsa-miR-5196-5p
- hsa-miR-4632-5p
- hsa-miR-6733-5p
- hsa-miR-375-3p
- hsa-miR-424-5p
- hsa-miR-4646-5p
- hsa-miR-320a-3p
- hsa-miR-513b-5p
- hsa-miR-3185
- hsa-miR-6837-5p
- hsa-miR-3153
- hsa-miR-4524a-5p
- hsa-miR-4709-3p
- hsa-miR-195-5p
- hsa-miR-548x-5p
- hsa-miR-4436b-3p
- hsa-miR-6077
- hsa-miR-497-5p
- hsa-miR-503-5p
- hsa-miR-15a-5p
- hsa-miR-4769-5p
- hsa-miR-548g-5p
- hsa-miR-646
- hsa-miR-654-3p
- hsa-miR-4648
- hsa-miR-7114-5p
- hsa-miR-203a-3p
- hsa-miR-548aj-5p
- hsa-miR-26b-5p
- hsa-miR-4668-5p
- hsa-miR-4524b-5p
- hsa-miR-6859-3p
- hsa-miR-548p
- hsa-miR-6778-5p
- hsa-miR-3133
- hsa-miR-548f-5p
- hsa-miR-6124
- hsa-miR-510-3p
- hsa-miR-4685-5p
- hsa-miR-16-5p
- hsa-miR-6846-3p
- hsa-miR-6879-5p
- hsa-miR-186-5p
- hsa-miR-6735-5p
- hsa-miR-204-3p
- hsa-miR-5003-5p
- hsa-miR-34a-5p
- hsa-miR-6753-5p
- hsa-miR-6074
- hsa-miR-4747-5p
- hsa-miR-4654
- hsa-miR-15b-5p
- hsa-miR-1233-5p
